Organism: Canis lupus familiaris
Source: Gene Ontology annotations
Aspect: biological process
Evidence codes: IEA electronic annotation

Genes annotated directly (3):
- TGM1 (transglutaminase 1): involved in, IEA
- KRT10 (keratin 10): involved in, IEA
- PI3 (peptidase inhibitor 3): involved in, IEA

GO term: cornification
A type of programmed cell death that occurs in the epidermis, morphologically and biochemically distinct from apoptosis. It leads to the formation of corneocytes, i.e. dead keratinocytes containing an amalgam of specific proteins (e.g., keratin, loricrin, SPR and involucrin) and lipids (e.g., fatty acids and ceramides), which are necessary for the function of the cornified skin layer (mechanical resistance, elasticity, water repellence and structural stability).
Identifier: GO:0070268
Parent terms: is a programmed cell death; part of keratinization
